Organism: Homo sapiens
Source: Harmonizome dataset Pathway Commons Protein-Protein Interactions
Set type: interacting protein
Association: protein-protein associations from low-throughput or high-throughput protein-protein interaction data
Measurement: association by data aggregation

Genes (428):
AARS1, ABAT, ABCF1, ACAA1, ACAD9, ACLY, ACO2, ACTB, ACTC1, ACTG1, ACTN1, ACTN4, ADIPOR1, ADNP, AFAP1, AHNAK, AKAP8, ALDH3A2, ALDOA, ALDOC, ANP32A, ANP32B, ANXA2, AP3D1, APEX1,
APP, ARF1, ARHGAP1, ARHGEF7, ARL1, ARMC10, ARPC4, ASNS, ATIC, ATP12A, ATP2A2, ATP5F1B, ATP5MF, ATXN2L, BNIP3, BUB3, BZW1, C1orf116, CAD, CALM1, CAMK2D, CAND1, CAVIN1, CAVIN3, CBFB,
CCT6A, CCT7, CDC73, CDK11A, CDK2, CDK5, CDK5RAP3, CDYL, CFL1, CHCHD3, CHD8, CKAP4, CLEC4M, CLIC1, CLTC, CLTCL1, CNDP2, COPA, COPG1, CPSF6, CPSF7, CS, CSE1L, CSNK1D, CTNND1,
CTPS1, CTSD, CTTN, CUL3, CYC1, DAGLB, DCAF7, DCPH1, DDX17, DDX3X, DGKA, DHX29, DHX8, DHX9, DNAJA2, DNAJB11, DNAJB12, DNASE2, DNM1L, DOCK9, DSP, DTD1, DYNC1H1, DYRK1A, ECH1,
ECPAS, ECSIT, EEF1A1, EEF1A2, EEF1G, EEF2, EIF4A1, EIF4G3, ELAVL1, ENO1, EP400, EPB41L5, ERBIN, ERC1, ESYT1, ETFA, ETV3, EZR, FAAH, FAHD1, FAM234A, FASN, FECH, FERMT2, FHL2,
FIS1, FKBP1A, FLNA, FLNB, FLOT2, FN1, FOLH1, FOSL1, FOXP1, G6PD, GANAB, GAPDH, GARS1, GOT1, GPI, GSN, GTF3C4, H2AC13, HADHA, HADHB, HDHD5, HEBP2, HNF4A, HNRNPA2B1, HNRNPK,
HSP90AA1, HSP90AB1, HSP90B1, HSPA1B, HSPA5, HSPA8, HSPA9, HSPB1, HSPD1, HSPE1, HSPH1, HTRA2, HUWE1, HYOU1, IDH1, IDH2, IGF2BP3, ILF3, IMPDH2, INPP4B, INPP5D, IPO7, IQGAP1, IRAG1, IRAK2,
IRS1, ITGB4, JUP, KBTBD3, KLF5, KPNB1, KRT10, KRT18, KRT19, KRT77, KRT8, KYNU, LAMTOR1, LDHA, LEMD3, LGALS1, LMNA, LONP1, LRCH1, LRRK2, MAPK1, MARK2, MAX, MCM5, MDH2,
MED14, MFN2, MME, MOGS, MRPL44, MRPL53, MRPS25, MTCH1, MTDH, MTHFD1, MYC, MYH10, MYH9, MZT2B, NABP2, NACA, NDUFA10, NDUFA9, NDUFAF3, NDUFB4, NDUFS1, NDUFS2, NDUFS8, NHERF1, NHERF2,
NIF3L1, NIT2, NME1, NME2, NNT, NOLC1, NONO, NPEPPS, NPM1, NPTX1, NR4A2, NRF1, NSDHL, NUCKS1, NUMA1, NUP93, OTUB1, OXSR1, P3H1, P4HB, PABPC1, PCBP1, PCID2, PCK2, PCNA,
PDIA3, PDIA4, PDIA5, PDLIM7, PFKL, PFKP, PFN1, PGK1, PGM2, PHGDH, PHLDB2, PJA1, PKLR, PKM, PLCB3, POTEH, PPP2R2D, PRDX1, PRDX2, PRDX3, PRDX6, PRKAR2A, PRKDC, PRKN, PRPF6,
PRPF8, PRXL2A, PSMA5, PSMA7, PSMB2, PSMC1, PSMC6, PSMD2, PSMD6, PSPC1, PTP4A3, PTPN6, PUS1, PYGB, QPCTL, RAB10, RAB11FIP5, RAB1A, RAB7A, RACK1, RAN, RAP2B, RAP2C, RARS1, RBM39,
RBMS2, RBPJ, RCN1, RFC4, RIF1, RIN1, RNF130, RPL13, RPL18, RPL3, RPL30, RPL31, RPL4, RPLP0, RPS10, RPS11, RPS14, RPS16, RPS19, RPS2, RPS23, RPS24, RPS25, RPS27L, RPS7,
RTCB, RUNX1, RUVBL1, RUVBL2, SACK1F, SACK1G, SARS1, SDF2L1, SDF4, SEC22B, SEC23A, SERPINH1, SF3B1, SH3BP4, SHMT2, SIK3, SIN3A, SKI, SKIL, SLC16A1, SLC25A12, SLC25A3, SLC25A5, SLC25A6, SLC3A2,
SMAD2, SMAD3, SMAD4, SMC4, SMTN, SMURF2, SNW1, SPTAN1, SQOR, SRP9, SRSF11, SSBP1, SSR1, SSR4, SYNCRIP, SYNE1, TAGLN2, TCF12, TCP1, TF, TFAM, TIMM44, TKT, TM9SF1, TMED10,
TMT1A, TMX1, TNPO1, TNPO2, TP53, TPI1, TPM1, TRAP1, TRIM21, TRIM25, TRIM28, TSN, TUBA1A, TUBA1B, TUBA1C, TUBA3C, TUBA4A, TUBB, TUBB1, TUBB2A, TUBB3, TUBB4B, TUBB8, TXN, U2AF2,
UBA52, UBAC2, UBC, UBE2L3, UGDH, USP7, UTRN, VAV2, VCL, VCP, VDAC2, VPS45, WDR1, WRNIP1, WWP2, XPO5, XRCC5, XRCC6, YBX1, YBX3, YTHDF2, YWHAB, YWHAE, YWHAZ, YY1,
ZFYVE9, ZMPSTE24, ZNFX1

Set: OPA1
optic atrophy 1 (autosomal dominant). This gene product is a nuclear-encoded mitochondrial protein with similarity to dynamin-related GTPases. It is a component of the mitochondrial network. Mutations in this gene have been associated with optic atrophy type 1, which is a dominantly inherited optic neuropathy resulting in progressive loss of visual acuity, leading in many cases to legal blindness. Multiple transcript variants encoding different isoforms have been found for this gene. [provided by RefSeq, Mar 2009] (NCBI Entrez Gene Database, 4976)
Link: http://www.ncbi.nlm.nih.gov/gene/4976
